Phenotype: Abnormal B cell proliferation
Species: Homo sapiens
Database: Human Phenotype Ontology gene annotations
Description: Any abnormality in the multiplication or reproduction of B cells, which results in the expansion of a cell population.
Identifier: HP:0031380
Parent terms: is a Abnormal lymphocyte proliferation

Genes with this phenotype in their diseases (1):
- REL (REL proto-oncogene, NF-kB subunit): immunodeficiency 92 (OMIM:619652, 1/1)
